# negative regulation of very-low-density lipoprotein particle remodeling

Organism: Homo sapiens
Source: Gene Ontology annotations
Aspect: biological process
Evidence codes: IDA direct assay; IEA electronic annotation

Any process that decreases the rate, frequency or extent of very-low-density lipoprotein particle remodeling. Very-low-density lipoprotein particle remodeling is the acquisition, loss or modification of a protein or lipid within a very-low-density lipoprotein particle, including the hydrolysis of triglyceride by hepatic lipase or lipoprotein lipase and the subsequent loss of free fatty acid.

Genes annotated directly (6):
- ANGPTL3 (angiopoietin like 3): involved in, IDA PMID:19542565; IEA
- ANGPTL4 (angiopoietin like 4): involved in, IDA (part of regulation of triglyceride transport) PMID:19542565; IEA
- APOA1 (apolipoprotein A1): involved in, IDA PMID:14967812
- APOA2 (apolipoprotein A2): involved in, IDA PMID:14967812
- APOC3 (apolipoprotein C3): involved in, IDA PMID:18635818; IDA PMID:3973011
- NR1H4 (nuclear receptor subfamily 1 group H member 4): acts upstream of or within, IDA PMID:27471003

Identifier: GO:0010903
Synonyms: negative regulation of very-low-density lipoprotein particle remodelling; negative regulation of VLDL remodeling; negative regulation of VLDL remodelling
Parent terms: is a regulation of very-low-density lipoprotein particle remodeling; is a negative regulation of cellular component organization; is a negative regulation of multicellular organismal process
Regulates: negatively regulates very-low-density lipoprotein particle remodeling
